# Eosinophil, Lung, Lung Cancer

Organism: Mus musculus
Source: CellMarker 2.0
Tissue: Lung
Condition: Lung Cancer

Marker genes (3):
- Ptprc (protein tyrosine phosphatase receptor type C): experiment (PMID 35145525)
- Itgam (integrin alpha M): experiment (PMID 35145525)
- Siglecf (sialic acid binding Ig-like lectin F): experiment (PMID 35145525)

Cell Ontology: CL:0000771
Papers: Picturing of the Lung Tumor Cellular Composition by Multispectral Flow Cytometry. Frontiers in immunology 2022 (PMID 35145525)
